Organism: Homo sapiens
Source: miEAA, NPInter mature

microRNAs (48):
hsa-miR-1255a hsa-miR-1255b-5p hsa-miR-1270 hsa-miR-1279 hsa-miR-1305 hsa-miR-130a-3p hsa-miR-132-3p hsa-miR-136-3p hsa-miR-138-2-3p hsa-miR-145-3p hsa-miR-1468-5p hsa-miR-183-3p hsa-miR-186-3p hsa-miR-205-3p hsa-miR-212-3p hsa-miR-212-5p hsa-miR-22-3p hsa-miR-25-3p hsa-miR-29a-3p hsa-miR-302c-3p hsa-miR-3125 hsa-miR-3145-3p hsa-miR-3147 hsa-miR-3163 hsa-miR-3185
hsa-miR-335-3p hsa-miR-340-3p hsa-miR-363-3p hsa-miR-367-3p hsa-miR-409-3p hsa-miR-421 hsa-miR-425-5p hsa-miR-4268 hsa-miR-4271 hsa-miR-4272 hsa-miR-4274 hsa-miR-4325 hsa-miR-505-3p hsa-miR-5195-3p hsa-miR-544b hsa-miR-548c-3p hsa-miR-587 hsa-miR-608 hsa-miR-646 hsa-miR-7-2-3p hsa-miR-765 hsa-miR-9-5p hsa-miR-92a-1-5p

microRNA set: PPRC1
